microRNA set: NONHSAG041587
Species: Homo sapiens
Database: miEAA, NPInter mature

microRNAs (39):
hsa-miR-106a-3p hsa-miR-320c hsa-miR-34a-3p hsa-miR-302d-3p hsa-miR-488-3p hsa-miR-892c-3p hsa-miR-373-3p hsa-miR-186-3p hsa-miR-500b-5p hsa-miR-519d-3p hsa-miR-520e-3p hsa-miR-379-3p hsa-miR-520d-5p hsa-miR-302a-3p hsa-miR-129-5p hsa-miR-372-3p hsa-miR-374a-3p hsa-miR-18a-3p hsa-miR-520c-3p hsa-miR-526b-3p hsa-miR-4676-3p hsa-miR-381-3p hsa-miR-452-3p hsa-miR-106b-3p hsa-miR-6835-3p
hsa-miR-543 hsa-miR-520a-5p hsa-miR-520b-3p hsa-miR-320b hsa-miR-362-5p hsa-miR-18b-5p hsa-miR-655-3p hsa-miR-19b-1-5p hsa-miR-302b-3p hsa-miR-20b-3p hsa-miR-4429 hsa-miR-455-3p hsa-miR-93-3p hsa-miR-582-3p
